Gene set: positive regulation of ecdysteroid biosynthetic process (GO:0045998)
Species: Drosophila melanogaster
Database: FlyEnrichr library GO Biological Process GeneRIF Predicted zscore
Set type: genes predicted for the term from their co-expression with genes already linked to it

Genes (51):
- unc-13 (unc-13)
- hth (homothorax)
- Eip75B (Ecdysone-induced protein 75B)
- PlexB (Plexin B)
- Atg1 (Autophagy-related 1)
- pum (pumilio)
- psq (pipsqueak)
- Fak (Focal adhesion kinase)
- Ten-a (Tenascin accessory)
- Sema2b (Semaphorin 2b)
- S6kII (Ribosomal protein S6 kinase II)
- Eph (Eph receptor tyrosine kinase)
- serp (serpentine)
- ewg (erect wing)
- fz2 (frizzled 2)
- pan (pangolin)
- noc (no ocelli)
- rg (rugose)
- wde (windei)
- emc (extra macrochaetae)
- Sxl (Sex lethal)
- Tnks (tankyrase)
- Sema1a (Semaphorin 1a)
- chn (charlatan)
- AGO1 (Argonaute-1)
- spen (split ends)
- S (Star)
- aPKC (atypical protein kinase C)
- obst-A (obstructor-A)
- Ephrin (ephrin)
- RhoGAPp190 (Rho GTPase activating protein p190)
- rk (rickets)
- sdk (sidekick)
- dlg1 (discs large 1)
- fz (frizzled)
- Wnt5 (Wnt oncogene analog 5)
- Nrg (Neuroglian)
- Cip4 (Cdc42-interacting protein 4)
- Galphao (G protein alpha subunit o)
- jing (jing)
- PlexA (Plexin A)
- Rbfox1 (RNA-binding Fox protein 1)
- exp (expansion)
- brat (brain tumor)
- chm (chameau)
- Lar (Leukocyte-antigen-related-like)
- Pc (Polycomb)
- DCP2 (Decapping protein 2)
- elav (embryonic lethal abnormal vision)
- Psi (P-element somatic inhibitor)
- ed (echinoid)
